Leydig cell proliferation
Sus scrofa, Gene Ontology annotations

The multiplication or reproduction of Leydig cells, resulting in the expansion of a cell population. Leydig cells are interstitial cells located adjacent to the seminiferous tubules in the testis which produce testosterone.

Identifier: GO:0160024
Parent terms: is a cell population proliferation
Aspect: biological process
Evidence codes: IDA direct assay

Genes annotated directly (1):
- NMB (neuromedin B): involved in, IDA PMID:29632025
